Organism: Xenopus laevis
Source: Alliance of Genome Resources disease annotations
Evidence codes: IEA electronic annotation

Associated genes (2):
- dag1.S (dystroglycan 1 S homeolog): implicated via orthology, IEA based on DAG1 (Hsa)
- dag1.L (dystroglycan 1 L homeolog): implicated via orthology, IEA based on DAG1 (Hsa)

Disease: congenital muscular dystrophy-dystroglycanopathy type A9
A congenital muscular dystrophy-dystroglycanopathy type A that has material basis in homozygous or compound heterozygous mutation in DAG1 on 3p21.31.
Identifier: DOID:0111232
Synonyms: congenital muscular dystrophy-dystroglycanopathy with brain and eye anomalies type A9; MDDGA9; Muscular Dystrophy-Dystroglycanopathy (congenital with brain and eye anomalies), type A, 9; WALKER-WARBURG SYNDROME OR MUSCLE-EYE BRAIN DISEASE, DAG1-RELATED
Parent terms: is a congenital muscular dystrophy-dystroglycanopathy type A
